TG(22:4(7Z,10Z,13Z,16Z)/18:4(6Z,9Z,12Z,15Z)/22:5(4Z,7Z,10Z,13Z,16Z))
Homo sapiens, Harmonizome dataset HMDB Metabolites of Enzymes

Link: http://www.hmdb.ca/metabolites/HMDB54857
Set type: metabolite
Association: protein-metabolite associations by manual literature curation
Measurement: association by literature curation

Genes (34):
CPT1B, LIPA, CETP, DGAT2, P4HB, PNLIPRP1, LPL, PNLIPRP2, CPT2, PNLIP, APOC3, APOA5, APOB, MOGAT1, PNPLA4, LIPE, CES1, SLC27A1, MOGAT3, CD36, APOA1, LIPG, PNPLA3, MTTP, MGLL,
APOE, PLB1, APOA4, LIPF, LIPC, MOGAT2, CEL, CPT1A, DGAT1
